microRNA: mmu-miR-1898
Species: Mus musculus
Database: DIANA-TarBase v9

Targets supported by HITS-CLIP (4):
- Fem1b (fem 1 homolog b)
- Plec (plectin)
- Zfp275 (zinc finger protein 275)
- Zfx (zinc finger protein X-linked)
